Organism: Macaca mulatta
Source: Gene Ontology annotations
Aspect: biological process
Evidence codes: IEA electronic annotation

Genes annotated directly (2):
- AGT (angiotensinogen): involved in, IEA
- AGTR2 (angiotensin II receptor type 2): involved in, IEA

GO term: negative regulation of neurotrophin TRK receptor signaling pathway
Any process that stops, prevents, or reduces the frequency, rate or extent of the neurotrophin TRK receptor signaling pathway.
Identifier: GO:0051387
Synonyms: down regulation of nerve growth factor receptor signaling pathway; down-regulation of nerve growth factor receptor signaling pathway; downregulation of nerve growth factor receptor signaling pathway; negative regulation of nerve growth factor receptor signalling pathway; negative regulation of NGF receptor signaling pathway; negative regulation of NGF receptor signalling pathway
Parent terms: is a negative regulation of signal transduction; is a regulation of neurotrophin TRK receptor signaling pathway; is a negative regulation of cellular response to growth factor stimulus
Regulates: negatively regulates neurotrophin TRK receptor signaling pathway
